FIGN (Homo sapiens): relations recorded in MSigDB transcription factor motif sets

FIGN has its expression controlled by AR; ATF3; ATP12A; CEBPA; CEBPB; FOXA1; FOXO4; GABPA; GABPB2; HOXA9; IRF1; LEF1; LHX3; MAZ; MEIS1; MYB; NR3C1; PGR; PITX2; POU2F1; POU3F1; PRRX2; STAT1; STAT2; VSX1.